mitochondrial tRNA 5'-end processing
Gallus gallus, Gene Ontology annotations

The process in which the 5' end of a pre-tRNA molecule is converted to that of a mature tRNA in the mitochondrion.

Identifier: GO:0097745
Parent terms: is a mitochondrial RNA 5'-end processing; is a mitochondrial tRNA processing; is a tRNA 5'-end processing
Aspect: biological process
Evidence codes: IBA biological aspect of ancestor; IEA electronic annotation

Genes annotated directly (2):
- PRORP (protein only RNase P catalytic subunit): involved in, IBA; IEA
- TRMT10C (tRNA methyltransferase 10C, mitochondrial RNase P subunit): involved in, IBA; IEA
